# chemokine (C-C motif) ligand 5 signaling pathway

Organism: Rattus norvegicus
Source: Gene Ontology annotations
Aspect: biological process
Evidence codes: ISO sequence orthology

The series of molecular signals initiated by chemokine CCL5 binding to its receptor on the surface of a target cell, and ending with the regulation of a downstream cellular process, e.g. transcription.

Genes annotated directly (1):
- Ccl5 (C-C motif chemokine ligand 5): involved in, ISO

Identifier: GO:0035689
Synonyms: CCL5-mediated signaling pathway; chemokine (C-C motif) ligand 5 signalling pathway; RANTES-mediated signaling pathway
Parent terms: is a chemokine-mediated signaling pathway
